CSMD1 (Homo sapiens): relations recorded in curated interaction databases

CSMD1 interacts with AKR1B1 (IntAct) [PMID 17353931]; BCL6 (IntAct/BioGRID) [PMID 16147992]; HNRNPA1 (IntAct/BioGRID) [PMID 30021884]; HNRNPL (BioGRID) [PMID 28611215]; PPP1CA (IntAct/BioGRID) [PMID 19389623]; SMAD3 (IntAct) [PMID 22538441]; TRIM66 (BioGRID) [PMID 31753913]; VIRMA (BioGRID) [PMID 29507755].